Disease: paraplegia
Species: Homo sapiens
Database: Alliance of Genome Resources disease annotations
Description: Severe or complete loss of motor function in the lower extremities and lower portions of the trunk. This condition is most often associated with SPINAL CORD DISEASES, although BRAIN DISEASES; PERIPHERAL NERVOUS SYSTEM DISEASES; NEUROMUSCULAR DISEASES; and MUSCULAR DISEASES may also cause bilateral leg weakness.
Identifier: DOID:607
Synonyms: ataxic paraplegia; Cerebral Paraplegia; Flaccid Paraplegia; lower paraplegia; Paralysis, Legs; Paralysis, Lower Extremities
Parent terms: is a central nervous system disease; is a Paralysis
Child terms with annotated genes: SPOAN syndrome (1); hereditary spastic paraplegia (122)
Evidence codes: IAGP association of genotype and phenotype; IEA electronic annotation

Associated genes (6):
- AKT1 (AKT serine/threonine kinase 1): marker via orthology, IEA based on Akt1 (Rno)
- ATG7 (autophagy related 7): marker via orthology, IEA based on Atg7 (Rno)
- BECN1 (beclin 1): marker via orthology, IEA based on Becn1 (Rno)
- DARS1 (aspartyl-tRNA synthetase 1): implicated, IAGP
- FOXO4 (forkhead box O4): marker via orthology, IEA based on Foxo4 (Rno)
- NOS2 (nitric oxide synthase 2): marker via orthology, IEA based on Nos2 (Rno)

Further genes annotated to more specific terms (123):
- AMFR (autocrine motility factor receptor)
- RNF170 (ring finger protein 170)
- SPG11 (SPG11 vesicle trafficking associated, spatacsin)
- SPART (spartin)
- MX2 (MX dynamin like GTPase 2)
- REEP6 (receptor accessory protein 6)
- ALS2 (alsin Rho guanine nucleotide exchange factor ALS2)
- MARS1 (methionyl-tRNA synthetase 1)
- TBCB (tubulin folding cofactor B)
- CAPN3 (calpain 3)
- VAMP1 (vesicle associated membrane protein 1)
- NIPAL1 (NIPA like domain containing 1)
- TMEM63C (transmembrane protein 63C)
- SPG21 (SPG21 abhydrolase domain containing, maspardin)
- NIPA2 (NIPA magnesium transporter 2)
- DSTYK (dual serine/threonine and tyrosine protein kinase)
- TRPM1 (transient receptor potential cation channel subfamily M member 1)
- PNPLA7 (patatin like domain 7, lysophospholipase)
- SPTSSA (serine palmitoyltransferase small subunit A)
- AP4S1 (adaptor related protein complex 4 subunit sigma 1)
- NFASC (neurofascin)
- DDHD1 (DDHD domain containing 1)
- CAPN13 (calpain 13)
- NRCAM (neuronal cell adhesion molecule)
- GJC2 (gap junction protein gamma 2)
- REEP1 (receptor accessory protein 1)
- L1CAM (L1 cell adhesion molecule)
- ATP5MC1 (ATP synthase membrane subunit c locus 1)
- REEP5 (receptor accessory protein 5)
- C19orf12 (chromosome 19 open reading frame 12)
- KIF1C (kinesin family member 1C)
- ZFYVE26 (zinc finger FYVE-type containing 26)
- CAPN1 (calpain 1)
- PSMC4 (proteasome 26S subunit, ATPase 4)
- KPNA3 (karyopherin subunit alpha 3)
- SLC1A4 (solute carrier family 1 member 4)
- ERLIN2 (ER lipid raft associated 2)
- BSCL2 (BSCL2 lipid droplet biogenesis associated, seipin)
- KIF5A (kinesin family member 5A)
- ARL6IP1 (ARL6 interacting reticulophagy regulator 1)
- CAPN14 (calpain 14)
- TECPR2 (tectonin beta-propeller repeat containing 2)
- ATP5MC2 (ATP synthase membrane subunit c locus 2)
- RTN1 (reticulon 1)
- TOMM70 (translocase of outer mitochondrial membrane 70)
- CAPN8 (calpain 8)
- TRPM7 (transient receptor potential cation channel subfamily M member 7)
- ATL1 (atlastin GTPase 1)
- AFG3L2 (AFG3 like matrix AAA peptidase subunit 2)
- IBA57 (iron-sulfur cluster assembly factor IBA57)
- ABHD16A (abhydrolase domain containing 16A, phospholipase)
- SEC23IP (SEC23 interacting protein)
- AMPD2 (adenosine monophosphate deaminase 2)
- AP4E1 (adaptor related protein complex 4 subunit epsilon 1)
- RTN2 (reticulon 2)
- KIF5B (kinesin family member 5B)
- BORCS7 (BLOC-1 related complex subunit 7)
- CAPN9 (calpain 9)
- ERLIN1 (ER lipid raft associated 1)
- L2HGDH (L-2-hydroxyglutarate dehydrogenase)
- CAPN12 (calpain 12)
- ATL2 (atlastin GTPase 2)
- SOD1 (superoxide dismutase 1)
- ATP5MC3 (ATP synthase membrane subunit c locus 3)
- MARS2 (methionyl-tRNA synthetase 2, mitochondrial)
- UBAP1 (ubiquitin associated protein 1)
- CYP7B1 (cytochrome P450 family 7 subfamily B member 1)
- MAG (myelin associated glycoprotein)
- GBA2 (glucosylceramidase beta 2)
- B4GALNT1 (beta-1,4-N-acetyl-galactosaminyltransferase 1)
- HPDL (4-hydroxyphenylpyruvate dioxygenase like)
- TFG (trafficking from ER to golgi regulator)
- TRPM3 (transient receptor potential cation channel subfamily M member 3)
- REEP4 (receptor accessory protein 4)
- KIF1B (kinesin family member 1B)
- PI4KA (phosphatidylinositol 4-kinase alpha)
- ATP13A3 (ATPase 13A3)
- OPA3 (outer mitochondrial membrane lipid metabolism regulator OPA3)
- CAPN11 (calpain 11)
- CAPN2 (calpain 2)
- SNAPC4 (small nuclear RNA activating complex polypeptide 4)
- FICD (FIC domain protein adenylyltransferase)
- SLC33A1 (solute carrier family 33 member 1)
- UCHL1 (ubiquitin C-terminal hydrolase L1)
- CYP2U1 (cytochrome P450 family 2 subfamily U member 1)
- NFU1 (NFU1 iron-sulfur cluster scaffold)
- RTN4 (reticulon 4)
- VPS37A (VPS37A subunit of ESCRT-I)
- FA2H (fatty acid 2-hydroxylase)
- WASHC5 (WASH complex subunit 5)
- AP5Z1 (adaptor related protein complex 5 subunit zeta 1)
- MX1 (MX dynamin like GTPase 1)
- ATP13A4 (ATPase 13A4)
- CHL1 (cell adhesion molecule L1 like)
- CPT1C (carnitine palmitoyltransferase 1C)
- AP4M1 (adaptor related protein complex 4 subunit mu 1)
- ENTPD1 (ectonucleoside triphosphate diphosphohydrolase 1)
- MTRFR (mitochondrial translation release factor in rescue)
- KIF1A (kinesin family member 1A)
- HSPD1 (heat shock protein family D (Hsp60) member 1)
- PLP1 (proteolipid protein 1)
- SPG7 (SPG7 matrix AAA peptidase subunit, paraplegin)
- NIPAL4 (NIPA like domain containing 4)
- RTN3 (reticulon 3)
- ATP13A5 (ATPase 13A5)
- ALDH18A1 (aldehyde dehydrogenase 18 family member A1)
- KIF5C (kinesin family member 5C)
- PNPLA6 (patatin like domain 6, lysophospholipase)
- DDHD2 (DDHD domain containing 2)
- REEP2 (receptor accessory protein 2)
- NIPA1 (NIPA magnesium transporter 1)
- REEP3 (receptor accessory protein 3)
- AP4B1 (adaptor related protein complex 4 subunit beta 1)
- ATL3 (atlastin GTPase 3)
- SPTAN1 (spectrin alpha, non-erythrocytic 1)
- FARS2 (phenylalanyl-tRNA synthetase 2, mitochondrial)
- NT5C2 (5'-nucleotidase, cytosolic II)
- ATP13A2 (ATPase cation transporting 13A2)
- SELENOI (selenoprotein I)
- KIF20A (kinesin family member 20A)
- PCYT2 (phosphate cytidylyltransferase 2, ethanolamine)
- SPAST (spastin)
- KLC2 (kinesin light chain 2)
